regulation of store-operated calcium entry
Xenopus tropicalis, Gene Ontology annotations

Any process that modulates the frequency, rate or extent of store-operated calcium entry.

Identifier: GO:2001256
Synonyms: regulation of capacitative calcium entry; regulation of SOCE; regulation of store-operated calcium import
Parent terms: is a regulation of calcium ion transport
Regulates: regulates store-operated calcium entry
Aspect: biological process
Evidence codes: IBA biological aspect of ancestor; IEA electronic annotation

Genes annotated directly (1):
- saraf (store-operated calcium entry-associated regulatory factor): acts upstream of or within, IEA

Genes annotated directly: involved in, IBA (4):
- efhb (EF-hand domain family member B)
- homer1 (homer scaffold protein 1)
- homer2 (homer scaffold protein 2)
- homer3 (homer scaffold protein 3)
